Organism: Candida tropicalis MYA-3404
Source: Gene Ontology annotations
Aspect: biological process
Evidence codes: IEA electronic annotation

Genes annotated directly (1):
- SAM51 (Sam51p): acts upstream of or within, IEA

GO term: protein insertion into mitochondrial outer membrane
The process comprising the insertion of proteins from outside the organelle into the mitochondrial outer membrane, mediated by large outer membrane translocase complexes.
Identifier: GO:0045040
Synonyms: mitochondrial outer membrane protein import; protein import into mitochondrial outer membrane; protein transport into mitochondrial outer membrane
Parent terms: is a outer mitochondrial membrane organization; is a protein insertion into mitochondrial membrane
